Organism: Rattus norvegicus
Source: Alliance of Genome Resources disease annotations
Evidence codes: IEA electronic annotation

Associated genes (1):
- Tubgcp2 (tubulin gamma complex component 2): implicated via orthology, IEA based on Grip84 (Dme), TUBGCP2 (Hsa), t-Grip84 (Dme)

Disease: complex cortical dysplasia with other brain malformations 15
A cortical dysplasia with other brain malformation that is characterized by progressive microcephaly associated with abnormal facial features, hypotonia, and variable global developmental delay with impaired intellectual development and that has material basis in homozygous or compound heterozygous mutation in the TUBGCP2 gene on chromosome 10q26.
Identifier: DOID:0081266
Synonyms: CDCBM15; pachygyria, microcephaly, developmental delay, and dysmorphic facies, with or without seizures; PAMDDFS; TUBGCP2-related condition
Parent terms: is a lissencephaly; is a autosomal recessive disease; is a complex cortical dysplasia with other brain malformations; is a microcephaly; is a epilepsy; is a Facies; is a Developmental Disabilities
